# RP11-160E2.13

Organism: Homo sapiens
Source: miEAA, NPInter mature

microRNAs (21):
- hsa-miR-1253
- hsa-miR-1285-5p
- hsa-miR-140-3p
- hsa-miR-143-3p
- hsa-miR-3064-3p
- hsa-miR-3175
- hsa-miR-3613-3p
- hsa-miR-3622b-3p
- hsa-miR-4427
- hsa-miR-4430
- hsa-miR-4469
- hsa-miR-4661-5p
- hsa-miR-4728-3p
- hsa-miR-500a-3p
- hsa-miR-508-3p
- hsa-miR-6081
- hsa-miR-6089
- hsa-miR-6127
- hsa-miR-6133
- hsa-miR-625-3p
- hsa-miR-635
